Gene list: HP_HEAD_TITUBATION
Species: Homo sapiens
Database: MSigDB 2026.2.Hs, Human Phenotype Ontology
Description: Head titubation. A head tremor of moderate speed (3 to 4 Hz) in the anterior-posterior direction. [https://orcid.org/0000-0002-0736-9199]
Exact source: HP:0002599

Members (35):
HSPD1, EIF2AK2, AARS1, UBQLN2, TTPA, PLP1, PI4KA, SPTLC1, PIGA, SIGMAR1, TMEM63A, ALS2, UCHL1, SPTLC2, KIF1C, RNU12, KARS1, TARDBP, SPTBN1, TRMT2B, HIBCH, GNE, LMNB1, FUS, SPG11,
NKX6-2, VPS13A, POLR1A, ATP13A2, SKOR2, SYNE1, SORD, GJC2, ERLIN1, LAMA1
